GO term: RPAP3/R2TP/prefoldin-like complex
Species: Mus musculus
Database: Gene Ontology annotations
Description: A protein complex first characterized in human and comprised of a R2TP module (R2TP complex), a prefoldin-like module (containing both prefoldin-like proteins and canonical prefoldins), WD40 repeat protein Monad/WDR92 and DNA-dependent RNA polymerase subunit RPB5. This complex might have chaperone activity.
Identifier: GO:1990062
Parent terms: is a protein-containing complex
Aspect: cellular component
Evidence codes: IEA electronic annotation; ISO sequence orthology

Genes annotated directly (1):
- Asdurf (Asnsd1 upstream reading frame): part of, IEA

Genes annotated directly: part of, IEA; ISO (11):
- Pdrg1 (p53 and DNA damage regulated 1)
- Rpap3 (RNA polymerase II associated protein 3)
- Pfdn2 (prefoldin 2)
- Ruvbl2 (RuvB-like AAA ATPase 2)
- Pfdn6 (prefoldin subunit 6)
- Pih1d1 (PIH1 domain containing 1)
- Uxt (ubiquitously expressed prefoldin like chaperone)
- Uri1 (URI1, prefoldin-like chaperone)
- Polr2e (polymerase (RNA) II (DNA directed) polypeptide E)
- Dnaaf10 (dynein axonemal assembly factor 10)
- Ruvbl1 (RuvB-like AAA ATPase 1)
